Organism: Escherichia coli K-12
Source: Gene Ontology annotations
Aspect: molecular function
Evidence codes: EXP inferred from experiment; IBA biological aspect of ancestor; IDA direct assay; IEA electronic annotation

Genes annotated directly (1):
- pyrC: enables, EXP PMID:15610022; IDA PMID:6142052; IEA; IBA

GO term: dihydroorotase activity
Catalysis of the reaction: (S)-dihydroorotate + H2O = N-carbamoyl-L-aspartate + H+.
Identifier: GO:0004151
Parent terms: is a hydrolase activity, acting on carbon-nitrogen (but not peptide) bonds, in cyclic amides
